# hsa-miR-630

Organism: Homo sapiens
Source: DIANA-TarBase v9

Targets supported by HITS-CLIP (95):
- ADRM1 (ADRM1 26S proteasome ubiquitin receptor)
- AFF4 (ALF transcription elongation factor 4)
- AGO3 (argonaute RISC catalytic component 3)
- AMBRA1 (autophagy and beclin 1 regulator 1)
- ARF3 (ARF GTPase 3)
- ARHGAP5 (Rho GTPase activating protein 5)
- ATG2B (autophagy related 2B)
- BAIAP2L1 (BAR/IMD domain containing adaptor protein 2 like 1)
- BLTP2 (bridge-like lipid transfer protein family member 2)
- BMP2 (bone morphogenetic protein 2)
- BMP6 (bone morphogenetic protein 6)
- BPNT2 (3'(2'), 5'-bisphosphate nucleotidase 2)
- BTBD3 (BTB domain containing 3)
- C6orf62 (chromosome 6 open reading frame 62)
- CALU (calumenin)
- CAPZA1 (capping actin protein of muscle Z-line subunit alpha 1)
- CDK13 (cyclin dependent kinase 13)
- CDK6 (cyclin dependent kinase 6)
- CHD9 (chromodomain helicase DNA binding protein 9)
- CLIC4 (CLIC family member 4)
- CLINT1 (clathrin interactor 1)
- CPS1 (carbamoyl-phosphate synthase 1)
- CSDE1 (cold shock domain containing E1)
- CTDSPL2 (CTD small phosphatase like 2)
- DCAF13 (DDB1 and CUL4 associated factor 13)
- DENND4A (DENN domain containing 4A)
- DNAJC13 (DnaJ heat shock protein family (Hsp40) member C13)
- DNAJC14 (DnaJ heat shock protein family (Hsp40) member C14)
- E2F3 (E2F transcription factor 3)
- ELL2 (elongation factor for RNA polymerase II 2)
- EMC8 (ER membrane protein complex subunit 8)
- ENSG00000257390
- ENSG00000272822
- ENSG00000288841
- ENSG00000290263
- EPC1 (enhancer of polycomb 1)
- EPHA7 (EPH receptor A7)
- EZH2 (enhancer of zeste 2 polycomb repressive complex 2 subunit)
- FAR1 (fatty acyl-CoA reductase 1)
- FBLN1 (fibulin 1)
- FBN1 (fibrillin 1)
- FBXL5 (F-box and leucine rich repeat protein 5)
- FEM1C (fem-1 homolog C)
- GRAMD1B (GRAM domain containing 1B)
- HAUS3 (HAUS augmin like complex subunit 3)
- HGS (hepatocyte growth factor-regulated tyrosine kinase substrate)
- IQGAP1 (IQ motif containing GTPase activating protein 1)
- ITPR1 (inositol 1,4,5-trisphosphate receptor type 1)
- JKAMP (JNK1/MAPK8 associated membrane protein)
- KIF21A (kinesin family member 21A)
- LCORL (ligand dependent nuclear receptor corepressor like)
- MACF1 (microtubule actin crosslinking factor 1)
- MAN1A1 (mannosidase alpha class 1A member 1)
- MAN2A1 (mannosidase alpha class 2A member 1)
- MARCHF6 (membrane associated ring-CH-type finger 6)
- MIER3 (MIER family member 3)
- MRPS33 (mitochondrial ribosomal protein S33)
- MSMO1 (methylsterol monooxygenase 1)
- MT-CO3 (mitochondrially encoded cytochrome c oxidase III)
- NCEH1 (neutral cholesterol ester hydrolase 1)
- NFE2L1 (NFE2 like bZIP transcription factor 1)
- NPAS2 (neuronal PAS domain protein 2)
- NR1D2 (nuclear receptor subfamily 1 group D member 2)
- PEDS1 (plasmanylethanolamine desaturase 1)
- PHTF2 (putative homeodomain transcription factor 2)
- PICALM (phosphatidylinositol binding clathrin assembly protein)
- PIEZO2 (piezo type mechanosensitive ion channel component 2)
- PON2 (paraoxonase 2)
- PRRC2B (proline rich coiled-coil 2B)
- PSAP (prosaposin)
- RAB5B (RAB5B, member RAS oncogene family)
- RBMS1 (RNA binding motif single stranded interacting protein 1)
- RC3H2 (ring finger and CCCH-type domains 2)
- RDH10 (retinol dehydrogenase 10)
- REEP3 (receptor accessory protein 3)
- RTN4RL2 (reticulon 4 receptor like 2)
- S100A10 (S100 calcium binding protein A10)
- S100A4 (S100 calcium binding protein A4)
- SMURF2 (SMAD specific E3 ubiquitin protein ligase 2)
- SPTBN1 (spectrin beta, non-erythrocytic 1)
- STT3B (STT3 oligosaccharyltransferase complex catalytic subunit B)
- TENT4A (terminal nucleotidyltransferase 4A)
- TFG (trafficking from ER to golgi regulator)
- TMEM184B (transmembrane protein 184B)
- TMEM39A (transmembrane protein 39A)
- TUBB (tubulin beta class I)
- TXLNG (taxilin gamma)
- UBE2Z (ubiquitin conjugating enzyme E2 Z)
- UBN1 (ubinuclein 1)
- UBQLN2 (ubiquilin 2)
- USP16 (ubiquitin specific peptidase 16)
- USP8 (ubiquitin specific peptidase 8)
- UTRN (utrophin)
- VPS35 (VPS35 retromer complex component)
- YTHDF1 (YTH N6-methyladenosine RNA binding protein F1)

Targets supported by Luciferase Reporter Assay (3):
BCL2L2, YAP1, BCL2
